positive regulation of G1/S transition of mitotic cell cycle
Candida albicans SC5314, Gene Ontology annotations

Any signaling pathway that increases or activates a cell cycle cyclin-dependent protein kinase to modulate the switch from G1 phase to S phase of the mitotic cell cycle.

Identifier: GO:1900087
Synonyms: up regulation of G1/S transition of mitotic cell cycle; up-regulation of G1/S transition of mitotic cell cycle; upregulation of G1/S transition of mitotic cell cycle
Parent terms: is a positive regulation of mitotic cell cycle phase transition; is a positive regulation of cell cycle G1/S phase transition; is a regulation of G1/S transition of mitotic cell cycle
Regulates: positively regulates G1/S transition of mitotic cell cycle
Child terms with annotated genes: traversing start control point of mitotic cell cycle (3)
Aspect: biological process
Evidence codes: IEA electronic annotation

Genes annotated directly (1):
- TOR1 (phosphatidylinositol kinase-related protein kinase): acts upstream of or within, IEA

Further genes annotated to more specific terms (3):
- CLB2 (B-type cyclin)
- CSC25 (Ras family guanine nucleotide exchange factor)
- PHO85 (cyclin-dependent serine/threonine-protein kinase)
